# positive regulation of toll-like receptor 2 signaling pathway

Organism: Bos taurus
Source: Gene Ontology annotations
Aspect: biological process
Evidence codes: IEA electronic annotation

Any process that activates or increases the frequency, rate, or extent of toll-like receptor 2 signaling pathway.

Genes annotated directly: involved in, IEA (4):
F2RL1 MFHAS1 CYBA TIRAP

Identifier: GO:0034137
Synonyms: positive regulation of TLR2 signaling pathway; positive regulation of toll-like receptor 2 signalling pathway
Parent terms: is a regulation of toll-like receptor 2 signaling pathway; is a positive regulation of pattern recognition receptor signaling pathway
Regulates: positively regulates toll-like receptor 2 signaling pathway
